Organism: Xenopus laevis
Source: Gene Ontology annotations
Aspect: biological process
Evidence codes: IEA electronic annotation; ISS sequence or structural similarity

Genes annotated directly (1):
- pmepa1.L (prostate transmembrane protein, androgen induced 1 L homeolog): acts upstream of or within, IEA; ISS

Genes annotated directly: acts upstream of or within, IEA (6):
bambi.L, bambi.S, ldlrad4.L, ldlrad4.S, pmepa1.S, strap.L

GO term: negative regulation of transforming growth factor beta receptor signaling pathway
Any process that stops, prevents, or reduces the frequency, rate or extent of any TGF-beta receptor signaling pathway.
Identifier: GO:0030512
Synonyms: down regulation of transforming growth factor beta receptor signaling pathway; down-regulation of transforming growth factor beta receptor signaling pathway; downregulation of transforming growth factor beta receptor signaling pathway; negative regulation of TGF-beta receptor signaling pathway; negative regulation of TGFbeta receptor signaling pathway; negative regulation of transforming growth factor beta receptor signalling pathway
Parent terms: is a regulation of transforming growth factor beta receptor signaling pathway; is a negative regulation of transmembrane receptor protein serine/threonine kinase signaling pathway
Regulates: negatively regulates transforming growth factor beta receptor signaling pathway
